microRNA set: high-affinity IgG receptor activity (GO:0019771)
Species: Mus musculus
Database: miEAA, GO Annotations indirect mature

microRNAs (1):
mmu-miR-127-3p
